# Embryonic myocardial cell, Heart muscle

Organism: Mus musculus
Source: CellMarker 2.0
Tissue: Heart muscle
Condition: normal

Marker genes (5):
- Myh7 (myosin, heavy polypeptide 7, cardiac muscle, beta): experiment (PMID 31365875)
- Myl2 (myosin, light polypeptide 2, regulatory, cardiac, slow): experiment (PMID 31365875)
- Myl4 (myosin, light polypeptide 4): experiment (PMID 31365875)
- Tnnc1 (troponin C, cardiac/slow skeletal): experiment (PMID 31365875)
- Tnnt2 (troponin T2, cardiac): experiment (PMID 31365875)

Papers: Single-Cell RNA-Seq of the Developing Cardiac Outflow Tract Reveals Convergent Development of the Vascular Smooth Muscle cell. Cell reports 2019 (PMID 31365875)
